# enzyme-directed rRNA pseudouridine synthesis

Organism: Canis lupus familiaris
Source: Gene Ontology annotations
Aspect: biological process
Evidence codes: IBA biological aspect of ancestor; IEA electronic annotation

The intramolecular conversion of uridine to pseudouridine during ribosome biogenesis where the enzyme specifies the site that becomes pseudouridylated without using a guide RNA.

Genes annotated directly (6):
- DKC1 (dyskerin pseudouridine synthase 1): involved in, IEA
- RPUSD1 (RNA pseudouridine synthase domain containing 1): involved in, IEA
- RPUSD2 (RNA pseudouridine synthase domain containing 2): involved in, IBA; IEA
- RPUSD3 (RNA pseudouridine synthase D3): involved in, IBA
- RPUSD4 (RNA pseudouridine synthase D4): involved in, IBA
- TSR3 (TSR3 ribosome maturation factor): involved in, IBA; IEA

Identifier: GO:0000455
Parent terms: is a rRNA pseudouridine synthesis
